Syndecan-4-mediated signaling events
Rattus norvegicus, NCI-Nature Pathway Interaction Database, Enrichment Map gene sets

Note: members projected from human orthologs

Genes (28):
- Actn1 (actinin, alpha 1)
- Adam12 (ADAM metallopeptidase domain 12)
- Ccl5 (C-C motif chemokine ligand 5)
- Cxcl12 (C-X-C motif chemokine ligand 12)
- Cxcr4 (C-X-C motif chemokine receptor 4)
- Dnm2 (dynamin 2)
- F2 (coagulation factor II, thrombin)
- Fgf2 (fibroblast growth factor 2)
- Fgf6 (fibroblast growth factor 6)
- Fgfr1 (Fibroblast growth factor receptor 1)
- Fn1 (fibronectin 1)
- Gipc1 (GIPC PDZ domain containing family, member 1)
- Itga5 (integrin subunit alpha 5)
- Itgb1 (integrin subunit beta 1)
- Lama1 (laminin subunit alpha 1)
- Lama3 (laminin subunit alpha 3)
- Mdk (midkine)
- Mmp9 (matrix metallopeptidase 9)
- Nudt16l1 (nudix hydrolase 16 like 1)
- Plg (plasminogen)
- Prkca (protein kinase C, alpha)
- Prkcd (protein kinase C, delta)
- Ptk2 (protein tyrosine kinase 2)
- Rac1 (Rac family small GTPase 1)
- Rhoa (ras homolog family member A)
- Sdc4 (syndecan 4)
- Sdcbp (syndecan binding protein)
- Tfpi (tissue factor pathway inhibitor)
